GO term: regulation of negative chemotaxis
Species: Mus musculus
Database: Gene Ontology annotations
Description: Any process that modulates the frequency, rate or extent of the directed movement of a motile cell or organism towards a lower concentration in a concentration gradient of a specific chemical.
Identifier: GO:0050923
Parent terms: is a regulation of chemotaxis
Regulates: regulates negative chemotaxis
Child terms with annotated genes: positive regulation of negative chemotaxis (1); negative regulation of negative chemotaxis (2)
Aspect: biological process
Evidence codes: IMP mutant phenotype

Genes annotated directly (1):
- Plxna4 (plexin A4): acts upstream of or within, IMP PMID:15814794

Further genes annotated to more specific terms (3):
Robo1 Robo2 Slit2
